# autosomal dominant cerebral arteriopathy with subcortical infarcts and leukoencephalopathy 2

Organism: Danio rerio
Source: Alliance of Genome Resources disease annotations
Evidence codes: IEA electronic annotation

A CADASIL characterized by stroke, transient ischemic attacks, cognitive impairment, dementia, balance impairment, gait disturbance, headaches, and/or seizures associated with early confluent or confluent diffuse white matter hyperintensities that has material basis in heterozygous mutation in the HTRA1 gene on chromosome 10q26.

Associated genes (2):
- htra1a (HtrA serine peptidase 1a): implicated via orthology, IEA based on HTRA1 (Hsa)
- htra1b (HtrA serine peptidase 1b): implicated via orthology, IEA based on HTRA1 (Hsa)

Identifier: DOID:0111036
Synonyms: autosomal dominant cerebral arteriopathy with subcortical infarcts and leukoencephalopathy type 2; CADASIL 2; CEREBRAL ARTERIOPATHY, AUTOSOMAL DOMINANT, WITH SUBCORTICAL INFARCTS AND LEUKOENCEPHALOPATHY, TYPE 2; CEREBRAL ARTERIOPATHY WITH SUBCORTICAL INFARCTS AND LEUKOENCEPHALOPATHY 2; HTRA1-RELATED AUTOSOMAL DOMINANT CEREBRAL SMALL VESSEL DISEASE
Parent terms: is a autosomal dominant disease; is a CADASIL
